Organism: Caenorhabditis elegans
Source: WormBase anatomy annotations

Genes expressed here (36):
- ser-4 (G-protein coupled receptors family 1 profile domain-containing protein): WBPaper00041535; WBPaper00062573
- efn-2 (Ephrin RBD domain-containing protein): WBPaper00044067
- glr-2 (Glutamate receptor 2): WBPaper00004567; WBPaper00024385; WBPaper00060815 | enriched, WBPaper00061340
- mod-1 (Serotonin-gated chloride channel mod-1): WBPaper00032881; WBPaper00040967; WBPaper00041535
- tab-1 (Homeobox domain-containing protein): WBPaper00023035; WBPaper00060123; WBPaper00060815 | enriched, WBPaper00061340; WBPaper00065841
- unc-47 (Vesicular GABA transporter): uncertain, WBPaper00050266
- flp-20 (FMRF-Like Peptide): WBPaper00024197
- odr-2 (Homolog of Odr-2 (Two);Protein quiver;Protein sleepless): WBPaper00004498; WBPaper00060815 | enriched, WBPaper00061340
- glr-1 (Glutamate receptor 1): WBPaper00004567; WBPaper00002308; WBPaper00060815 | enriched, WBPaper00061340
- eat-4 (Major facilitator superfamily (MFS) profile domain-containing protein;putative vesicular glutamate transporter eat-4): WBPaper00044482; WBPaper00060815 | enriched, WBPaper00061340; WBPaper00065841
- frpr-14 (G-protein coupled receptors family 1 profile domain-containing protein): WBPaper00062108 | enriched, WBPaper00061340; WBPaper00065841
- npr-9 (Galanin-like G-protein coupled receptor npr-9): WBPaper00031455 | enriched, WBPaper00061340; WBPaper00065841
- lim-7 (LIM/homeobox protein lim-7): WBPaper00060123 | enriched, WBPaper00061340; WBPaper00065841
- nlp-3 (Neuropeptide-Like Protein): WBPaper00056096
- lin-41 (Protein lin-41): WBPaper00061922
- hst-6 (Heparan-sulfate 6-O-sulfotransferase): WBPaper00049369
- lgc-57 (Glycine receptor subunit beta-type 4): WBPaper00015370; WBPaper00060815 | enriched, WBPaper00061340; WBPaper00065841
- zag-1 (Zinc finger E-box-binding homeobox protein zag-1): WBPaper00055360; WBPaper00060123
- ckr-1 (G-protein coupled receptors family 1 profile domain-containing protein): WBPaper00062141; WBPaper00062494
- glr-5 (GLutamate Receptor family (AMPA)): WBPaper00004567; WBPaper00055481 | enriched, WBPaper00061340; WBPaper00065841
- srh-11 (Serpentine Receptor, class H): WBPaper00053510
- unc-62 (Homeobox protein unc-62): WBPaper00060123 | enriched, WBPaper00061340
- aptf-1 (Transcription factor aptf-1): WBPaper00044407 | enriched, WBPaper00061340; WBPaper00065841
- wrk-1 (Ig-like domain-containing protein): WBPaper00033047 | enriched, WBPaper00061340
- snet-1 (Protein snet-1): WBPaper00037677 | enriched, WBPaper00061340; WBPaper00065841
- rig-6 (Contactin rig-6): WBPaper00033047
- mgl-2 (G-protein coupled receptors family 3 profile domain-containing protein): WBPaper00056619 | enriched, WBPaper00065841
- add-1 (Adducin-related protein 1;Class II aldolase/adducin N-terminal domain-containing protein): WBPaper00040733
- exc-7 (RRM domain-containing protein): WBPaper00058767
- unc-42 (Homeobox protein unc-42): WBPaper00060123; WBPaper00061549 | enriched, WBPaper00061340; WBPaper00065841
- rig-1 (neuRonal IGCAM): WBPaper00033047
- acc-2 (Acetylcholine-gated chloride channel subunit acc-2): enriched, WBPaper00065841 | uncertain, WBPaper00060815
- inx-1 (Innexin): WBPaper00034741
- lgc-38 (Gamma-aminobutyric acid receptor subunit beta): WBPaper00050266
- ncam-1 (NCAM (neural cell adhesion molecule) homolog): WBPaper00033047
- tax-6 (Serine/threonine-protein phosphatase 2B catalytic subunit): WBPaper00005148 | enriched, WBPaper00061340

Genes expressed here: WBPaper00060123 (16):
- ceh-74 (Homeobox domain-containing protein)
- ceh-21 (Homeobox protein ceh-21)
- ceh-18 (Homeobox protein ceh-18;POU domain protein)
- ceh-88 (Homeobox domain-containing protein)
- ceh-39 (Homeobox protein ceh-39)
- ceh-89 (Homeodomain-only protein)
- zfh-2 (Zinc Finger and Homeobox;Zinc finger homeobox protein 4;Zinc finger protein)
- ceh-82 (Homeobox domain-containing protein)
- ceh-58 (Homeobox domain-containing protein)
- ceh-30 (Homeobox protein ceh-30)
- ceh-44 (Homeobox protein cut-like ceh-44)
- ceh-100 (Homeobox domain-containing protein)
- ceh-20 (Homeobox protein ceh-20)
- ceh-48 (One cut domain family member)
- ceh-41 (Homeobox domain-containing protein)
- ceh-38 (Homeobox protein ceh-38;One cut domain family member)

Genes expressed here: enriched, WBPaper00061340 (231):
aakg-3 abts-1 acr-12 acy-1 aex-6 anoh-2 apt-9 aqp-7 atgp-2 atln-2 B0280.11 B0286.1 B0457.6 C05D12.7 C05E11.3 C09G1.4 C10E2.2 C14A11.5 C17G10.3 C17H12.12 C17H12.3 C26D10.6 C29H12.6 C31H1.1 C31H5.5
C35C5.10 C36C5.12 C36C5.4 C45G9.8 C50D2.2 C50D2.6 C50E3.6 C54E10.6 C55C3.8 cal-7 calf-1 casy-1 cccp-1 ccdc-149 cdh-8 cdka-1 cest-3 cla-1 cmd-1 cmtr-1 cnnm-3 col-68 cpd-2 cpx-1 ctbp-1
dkf-2 dsl-4 eat-16 egl-21 eva-1 F07H5.7 F10E7.9 F11F1.1 F11F1.8 F15G9.1 F16B3.3 F19D8.2 F20D6.5 F28E10.1 F29A7.4 F32D1.3 F32D8.15 F35H12.6 F36G3.3 F36H1.11 F36H1.3 F39H12.3 F43C9.2 F46H5.3 F53F8.6
F54B3.2 F54E4.3 F55C10.5 F55G11.7 F56F10.2 fbxb-34 fbxc-20 fem-1 fmi-1 fox-1 frm-3 frm-8 ftt-2 gcy-28 gna-2 gogo-1 gopc-1 gpa-7 gpc-2 gpr-158 H01G02.3 H10D18.1 hil-7 imph-1 irx-1
jkk-1 jnk-1 K04F10.1 K08C9.5 K08E5.1 K08E7.6 K12H6.4 K12H6.9 kcnl-2 lap-2 lec-3 lido-1 lin-2 lin-33 lntl-1 lron-13 M01E5.1 M03C11.1 max-1 mctp-1 mec-9 mfsd-6 mfsd-8.2 mnr-1 mpz-1
nanp-1 neto-1 nlf-1 nlp-14 nlp-55 nlp-56 nmtn-1 nssp-48 nssp-84 pbo-6 pghm-1 pkc-1 pkc-2 plx-2 pod-1 R03H10.2 R07A4.2 R12B2.8 R13H4.5 R74.8 rab-19 rabi-1 rga-9 rgs-6 ric-19
ric-4 rig-5 rimb-1 sad-1 saeg-1 sbt-1 seb-3 sipa-1 slc-17.1 snt-1 sol-1 sol-2 spat-2 spig-12 srh-22 srlf-10 srlf-9 stg-2 sto-5 swah-1 syg-1 T05C1.2 T10B5.4 T28D9.1 tag-180
tbc-18 tbc-7 tent-5 tpan-1 tppp-1 tps-1 tsp-14 tsp-20 twk-29 twk-35 tyr-1 unc-1 unc-14 unc-24 unc-38 unc-41 unc-53 unc-76 unc-77 unc-79 unc-9 vhp-1 W01F3.2 W02C12.2 W05E10.5
W05H12.1 W10C4.1 Y106G6G.2 Y106G6G.4 Y116F11A.3 Y116F11A.6 Y17G7B.22 Y34D9A.8 Y37D8A.4 Y37D8A.6 Y39A3B.1 Y53F4B.20 Y54E10BL.3 Y54G2A.26 Y57G11C.1130 Y57G11C.22 Y57G11C.38 Y61A9LA.12 Y67D8C.9 Y73F8A.5 Y97E10C.1 ZC334.12 ZC443.3 ZC443.4 ZC581.10
ZC581.2 ZC581.3 zig-1 ZK512.11 ZK813.4 znf-474

Genes expressed here: enriched, WBPaper00061340; WBPaper00065841 (51):
acc-1, B0563.6, C09G5.13, C10C6.7, C23H3.9, cab-1, cal-2, ceh-62, cmk-1, D1014.2, D2023.3, die-1, dmsr-8, dop-5, dyc-1, egl-3, F16F9.1, F33A8.7, F36D4.4, F46G11.4, gar-2, glb-23, ida-1, K02F2.5, klp-4,
lgc-47, lron-12, mab-21, mtm-6, nca-2, nlp-15, nlp-18, npr-13, nrsn-1, nssp-33, pgal-1, pmr-1, ptb-1, qui-1, R07E4.1, R12G8.1, rskn-1, snt-4, sprr-1, T27A10.2, trp-1, unc-10, Y41C4A.17, Y47A7.2, ZC487.1,
ZK742.6

Genes expressed here: enriched, WBPaper00065841 (137):
akap-1, arrd-15, C07B5.6, C10E2.5, C24D10.49, C27A7.8, C34F6.11, C35D10.12, C38C3.6, C39D10.11, cah-2, ccch-3, chaf-1, cua-1, D1014.13, D2007.1, dop-1, egl-47, exp-2, F16C3.1, F16C3.3, F20A1.4, F20B6.4, F21D12.3, F26G1.1,
F26H9.5, F31B12.3, F31E8.4, F33A8.12, F40A3.7, F45H11.10, F53C3.3, F53C3.4, F53C3.5, F53C3.6, F55D10.4, F58H1.7, frpr-12, frpr-6, gem-4, glb-11, glb-32, glb-33, glb-6, glb-9, glc-2, gnrr-4, H03E18.2, H10D18.6, hhat-1,
homt-1, hot-3, hsp-4, irk-3, irld-11, ist-1, K03H6.5, K09C4.10, K09E9.4, K11H12.9, kin-15, klu-2, kvs-2, kvs-5, lact-8, lgc-30, lgc-49, lge-1, lin-18, M03F8.6, maf-1, mec-5, mps-2, mtcl-1, nas-28,
nhr-177, nhr-6, nlp-11, nlp-21, nlp-40, nlp-53, nlp-61, nlp-8, npr-14, npr-21, npr-32, npr-35, npr-36, nra-1, nssp-35, nssp-44, nssp-64, nssp-79, ntfc-1, pamn-1, pdf-1, plr-1, pqn-18, prk-1, rab-37,
rga-6, rgef-1, rund-1, ser-1, sfxn-1.1, slc-17.5, snt-7, sre-6, srsx-17, srt-13, ssr-2, stg-1, sto-3, sup-9, T04F8.2, T27A10.6, tbc-8, tkr-1, ttbk-7, tyra-2, unc-104, W01B11.1, Y32F6A.4, Y38H8A.8, Y48G8AR.2,
Y48G8AR.3, Y53F4B.12, Y53F4B.51, Y6B3B.7, ZC404.15, ZC581.9, zig-5, ZK1307.7, ZK54.3, ZK616.3, ZK721.3, zmp-6

Structure: AIBL
Amphid interneuron
Identifier: WBbt:0003985
Parent terms: is a lateral ganglion left neuron; is a head neuron; is a AIB; is a embryonic cell
